Set: Primary Fanconi renotubular syndrome ORPHA:3337
Species: Homo sapiens
Database: Enrichr library Orphanet Augmented 2021
Set type: genes associated with a disease
Resource: http://www.orphadata.org/

Genes (104):
A1CF, ACADM, ACADSB, ACAT1, ACMSD, ACSM2B, ACSM5, ADH6, AFM, AGXT, AGXT2, AKR1C4, ALB, ALDH6A1, ALDOB, ANGPTL3, APCS, APOA5, APOC3, AZGP1, AZGP1P1, BHMT, BKGD, C3P1, C6,
C8A, C8B, CFHR2, CFHR5, CPB2, CYB5A, CYP2C9, CYP3A4, CYP3A7, CYP4A11, CYP4A22, CYP8B1, DAO, DIO1, DMGDH, DPYS, EHHADH, ENTPD5, F11, F13B, F9, FETUB, FGA, FGB, GATM,
GBA3, GC, GSTA2, HABP2, HAO1, HAO2, HIBCH, HMGCS2, HPR, KNG1, LPA, MAT1A, MBL2, MCCC1, MTND4P20, MTTP, NAT8, NDUFAF6, NIT2, NR0B2, NR1H4, PAH, PDZK1, PLA2G12B, PLG,
PON1, PON3, PRODH2, SERPINA4, SERPINA6, SERPINA7, SHMT1, SLC17A1, SLC17A2, SLC17A3, SLC17A4, SLC22A10, SLC22A7, SLC28A1, SLC2A2, SLC34A1, SMLR1, TAT, TM4SF5, UGT1A3, UGT1A4, UGT1A6, UGT1A9, UGT2A3, UGT2B10,
UGT2B27P, UGT2B4, UGT2B7, UGT3A1
